Vipera aspis: curated Gene Ontology annotations
Source: UniProt-GOA
Evidence codes: IDA direct assay

extracellular region (cellular component, GO:0005576)
- P31351 (Bradykinin-potentiating peptide): located in, IDA PMID:2169439

metalloendopeptidase inhibitor activity (molecular function, GO:0008191)
- P31351: enables, IDA PMID:2169439

venom-mediated vasodilation by activation of bradykinin receptor signaling pathway (biological process, GO:0140162)
- P31351: involved in, IDA PMID:2169439

venom-mediated vasodilation via suppression of angiotensin maturation (biological process, GO:0140166)
- P31351: involved in, IDA PMID:2169439
